# ARRHYTHMOGENIC RIGHT VENTRICULAR DYSPLASIA

Organism: Homo sapiens
Source: Enrichr library ClinVar 2025
Set type: genes associated with a disease
Resource: https://www.ncbi.nlm.nih.gov/clinvar/

Genes (15):
- CDH2 (cadherin 2)
- CTNNA3 (catenin alpha 3)
- DSC3 (desmocollin 3)
- DSG2 (desmoglein 2)
- DSPP (dentin sialophosphoprotein)
- JUP (junction plakoglobin)
- MYBPC3 (myosin binding protein C3)
- MYH6 (myosin heavy chain 6)
- PKP2 (plakophilin 2)
- PLEC (plectin)
- PLN (phospholamban)
- RYR2 (ryanodine receptor 2)
- TGFB3 (transforming growth factor beta 3)
- TMEM43 (transmembrane protein 43)
- TTR (transthyretin)
